Organism: Macaca mulatta
Source: Gene Ontology annotations
Aspect: biological process
Evidence codes: IEA electronic annotation

Genes annotated directly (1):
- RARA (retinoic acid receptor alpha): involved in, IEA

GO term: Sertoli cell fate commitment
The process in which the cellular identity of Sertoli cells is acquired and determined.
Identifier: GO:0060010
Parent terms: is a developmental process involved in reproduction; is a epithelial cell fate commitment; part of Sertoli cell differentiation
